FOSL2 (FOS like 2, AP-1 transcription factor subunit)
Homo sapiens, ChEA3 tissue library, retina

Content: genes co-expressed with the factor in samples of this tissue

Co-expressed genes (300):
IQGAP1, ELF4, ATL3, CD2AP, ANXA11, CHMP4C, LGALS2, LAMP1, DOCK5, ARAP2, GNA11, CDC42EP1, MYO1C, LRRFIP1, FLII, LATS2, TMBIM1, FSTL3, SEC61A1, FLNC, GNG12, PALLD, PKP2, TICAM1, ATP1B3,
CALU, MYADM, WWC3, ERGIC1, PIEZO1, HDLBP, LRP10, SGMS2, CAST, SWAP70, DAG1, PNPO, MYL12A, ARPC2, RAB11FIP5, GLIS3, VAMP3, HLA-A, PPP1R9B, MAPKAPK2, GCSAM, NFATC2, TBXA2R, EYA4, EIF4G1,
LASP1, ADAM9, CGB7, RASSF3, ESYT2, FAM120A, KIF1C, PPP6R1, DOCK6, UHMK1, PXDC1, ZDHHC3, ZNF703, PABPC1, REXO1, P4HB, NKX3-1, MAP7D3, ADM, SLC25A43, VPS4B, RIN3, TRABD, C3orf52, SYDE1,
PAWR, TUFT1, ANXA3, PPP1R13L, DAPK3, MLEC, PDXDC1, MEX3D, GATA6, SH3RF2, MAP2K3, PKN1, HSPB1, PHACTR2, MYL12B, PARP4, AC093616.4, IRAK1, ZBTB7B, ARHGEF10, TMEM217, DAZAP1, CDR2L, C6orf132, STK11,
ZDHHC7, SLC35A2, SHKBP1, CTTN, EXT1, TES, RP11-544M22.13, RAB8A, TPM3, BCL9L, ASCC2, EDEM1, CEBPB, TAGLN2, LRP1, GATAD2A, ADAT3, CD99, CAPN2, CANT1, CRLF1, TNFRSF10B, LRRC8E, CTNNA1, MBOAT7,
GNB2, MICE, CLCF1, VASP, NFIC, GPRC5A, LUZP1, SAMD4A, ALS2CL, BMP1, FHL3, BAG3, TRIP6, TLN1, AGRN, RRAS, KRT80, SLC16A13, VSIR, CHMP2B, HLA-E, ZNF598, CYSRT1, ETF1, PICALM,
MSX1, DPYD, RAI14, CHP1, AP5B1, EPHB4, MET, PALM2AKAP2, MGAT4B, EIF3A, RHBDF1, SLC25A1P5, LARP4B, SPECC1, HSPG2, ARRDC2, WIPF1, ULBP2, TRIM5, NR3C1, ITPRIPL2, CBR1, EPN1, INPP4B, DLC1,
CDV3, C17orf67, COPG1, MLXIP, SLC35C1, AP1M2, HSP90B1, RAPH1, PVR, CUL4A, SCAF1, HLA-B, WDR1, WIZ, ZYX, UBE3C, PCNX3, KCNJ5-AS1, CD55, RAB29, MCU, SOAT1, PHLDB2, RUNX1, XPO6,
NIPA2, SYPL1, PLEC, ACTN1, C11orf24, LAMC1, DPP9, REXO2, LTBR, MAP2K1, FNDC3B, MYH9, ARF1, DGKZ, MICALL1, ANXA4, CYFIP1, CRACDL, TMEM102, MYDGF, MPZL1, RNPEP, LRRC59, NCLN, PDXK,
GLTP, RNPEPL1, PDGFC, CYTH3, MAGT1, ZMPSTE24, ADRA1B, AC234582.1, CALR, SIRPA, NET1, GPC1, TMEM165, ITGB5, SAMD4B, ADRB2, SSR3, PLEKHH3, CSRNP1, HS3ST3A1, GNPNAT1, ACO1, PHLDB1, ALDH1B1, SPEG,
CIB1, RELA, FERMT2, PPP2R1B, GMDS, CHPF2, CCDC9B, SLC7A1, DAP, TRADD, COLGALT1, GNPTAB, SLC39A14, ELK3, STX11, ACTN4, GCLM, ANXA5, ULBP3, PPP1R3G, HCG4P3, CLIP1, B4GALT1, EZR, PAM,
SSH1, INPPL1, SPCS3, STARD5, TRPS1, SLC39A1, TUBB6, C6orf89, PHLDB3, SLC41A2, GPAT3, VARS1, TMEM248, HACD2, CSK, IL15RA, CATSPER1, NACC2, HTR7, TOR4A, CCDC137, REEP3, HLA-C, SPR, SEL1L
